Th17 cell differentiation
Mus musculus, miEAA, KEGG mature

microRNAs (196):
mmu-let-7b-5p, mmu-let-7i-5p, mmu-miR-101a-3p, mmu-miR-101b-3p, mmu-miR-105, mmu-miR-106a-5p, mmu-miR-106b-5p, mmu-miR-107-3p, mmu-miR-1187, mmu-miR-1195, mmu-miR-1198-5p, mmu-miR-1199-5p, mmu-miR-122-5p, mmu-miR-124-3p, mmu-miR-125a-5p, mmu-miR-125b-5p, mmu-miR-126a-3p, mmu-miR-126a-5p, mmu-miR-128-3p, mmu-miR-129-1-3p, mmu-miR-129-2-3p, mmu-miR-129-5p, mmu-miR-130a-3p, mmu-miR-130b-3p, mmu-miR-135a-2-3p,
mmu-miR-135b-5p, mmu-miR-136-5p, mmu-miR-138-5p, mmu-miR-140-3p, mmu-miR-140-5p, mmu-miR-141-3p, mmu-miR-142a-3p, mmu-miR-143-3p, mmu-miR-144-3p, mmu-miR-146a-5p, mmu-miR-146b-5p, mmu-miR-149-5p, mmu-miR-150-5p, mmu-miR-151-5p, mmu-miR-155-5p, mmu-miR-15a-5p, mmu-miR-16-5p, mmu-miR-17-3p, mmu-miR-17-5p, mmu-miR-181a-5p, mmu-miR-181b-5p, mmu-miR-181d-5p, mmu-miR-188-3p, mmu-miR-188-5p, mmu-miR-1894-5p,
mmu-miR-1896, mmu-miR-18a-5p, mmu-miR-18b-5p, mmu-miR-190a-5p, mmu-miR-1934-5p, mmu-miR-193a-3p, mmu-miR-193b-3p, mmu-miR-1955-3p, mmu-miR-1967, mmu-miR-196a-5p, mmu-miR-196b-5p, mmu-miR-199a-3p, mmu-miR-199a-5p, mmu-miR-19b-3p, mmu-miR-200b-3p, mmu-miR-200c-3p, mmu-miR-203-3p, mmu-miR-204-5p, mmu-miR-205-5p, mmu-miR-20a-5p, mmu-miR-20b-5p, mmu-miR-210-3p, mmu-miR-211-5p, mmu-miR-212-5p, mmu-miR-2139,
mmu-miR-223-3p, mmu-miR-23a-3p, mmu-miR-23b-3p, mmu-miR-23b-5p, mmu-miR-24-3p, mmu-miR-26a-5p, mmu-miR-27a-3p, mmu-miR-27b-3p, mmu-miR-290a-3p, mmu-miR-290a-5p, mmu-miR-291a-3p, mmu-miR-291b-3p, mmu-miR-292a-3p, mmu-miR-292a-5p, mmu-miR-294-3p, mmu-miR-295-3p, mmu-miR-297a-5p, mmu-miR-297b-3p, mmu-miR-297b-5p, mmu-miR-297c-5p, mmu-miR-29a-3p, mmu-miR-29b-2-5p, mmu-miR-29b-3p, mmu-miR-301b-3p, mmu-miR-302a-3p,
mmu-miR-302b-3p, mmu-miR-302d-3p, mmu-miR-3057-3p, mmu-miR-3064-5p, mmu-miR-3068-5p, mmu-miR-3077-3p, mmu-miR-3081-3p, mmu-miR-3082-3p, mmu-miR-3085-3p, mmu-miR-3087-3p, mmu-miR-3089-5p, mmu-miR-30a-5p, mmu-miR-30b-5p, mmu-miR-30c-5p, mmu-miR-30d-5p, mmu-miR-30e-5p, mmu-miR-31-5p, mmu-miR-3102-3p, mmu-miR-3103-3p, mmu-miR-3106-5p, mmu-miR-3110-5p, mmu-miR-324-3p, mmu-miR-329-3p, mmu-miR-340-5p, mmu-miR-342-3p,
mmu-miR-3471, mmu-miR-3473d, mmu-miR-3475-3p, mmu-miR-351-5p, mmu-miR-3572-3p, mmu-miR-362-3p, mmu-miR-362-5p, mmu-miR-370-3p, mmu-miR-375-3p, mmu-miR-376b-3p, mmu-miR-376c-3p, mmu-miR-377-3p, mmu-miR-378a-3p, mmu-miR-380-3p, mmu-miR-384-5p, mmu-miR-410-5p, mmu-miR-425-5p, mmu-miR-450b-5p, mmu-miR-452-5p, mmu-miR-466a-3p, mmu-miR-466a-5p, mmu-miR-466d-3p, mmu-miR-466d-5p, mmu-miR-466e-3p, mmu-miR-466e-5p,
mmu-miR-466f-3p, mmu-miR-466h-5p, mmu-miR-466i-3p, mmu-miR-466i-5p, mmu-miR-466j, mmu-miR-466k, mmu-miR-466l-3p, mmu-miR-466l-5p, mmu-miR-466m-3p, mmu-miR-466m-5p, mmu-miR-466n-3p, mmu-miR-466o-3p, mmu-miR-466p-5p, mmu-miR-466q, mmu-miR-467a-5p, mmu-miR-467f, mmu-miR-467g, mmu-miR-497b, mmu-miR-499-5p, mmu-miR-505-5p, mmu-miR-5101, mmu-miR-511-3p, mmu-miR-5114, mmu-miR-5125, mmu-miR-5127,
mmu-miR-5133, mmu-miR-541-5p, mmu-miR-546, mmu-miR-653-5p, mmu-miR-665-3p, mmu-miR-666-3p, mmu-miR-669c-3p, mmu-miR-669f-3p, mmu-miR-669m-3p, mmu-miR-669m-5p, mmu-miR-674-5p, mmu-miR-677-5p, mmu-miR-692, mmu-miR-703, mmu-miR-709, mmu-miR-7b-5p, mmu-miR-875-5p, mmu-miR-9-5p, mmu-miR-93-5p, mmu-miR-98-5p, mmu-miR-99b-5p
